GO term: mitochondrial outer membrane translocase complex
Species: Dictyostelium discoideum
Database: Gene Ontology annotations
Description: A large complex of the mitochondrial outer membrane that mediates transport of proteins into all mitochondrial compartments.
Identifier: GO:0005742
Synonyms: mitochondrion outer membrane translocase complex
Parent terms: is a outer mitochondrial membrane protein complex
Child terms with annotated genes: SAM complex (5)
Aspect: cellular component
Evidence codes: IBA biological aspect of ancestor; IEA electronic annotation; TAS traceable author statement

Genes annotated directly (4):
- DDB_G0275389 (hypothetical protein): part of, TAS PMID:26852331
- DDB_G0283573 (hypothetical protein): part of, TAS PMID:26852331
- tom40 (mitochondrial porin): part of, IBA
- tom7 (translocase of outer mitochondrial membrane): part of, TAS PMID:15155803; IEA

Further genes annotated to more specific terms (4):
DDB_G0278805, DDB_G0270412, DDB_G0269550, DDB_G0276899
